# GSK329

Organism: Homo sapiens
Source: Probes & Drugs

Targets (4):
- BRAF (B-Raf proto-oncogene, serine/threonine kinase): inhibitor; biochemical pActivity 5.7
- KDR (kinase insert domain receptor): biochemical pActivity 6.4
- MAPK14 (mitogen-activated protein kinase 14): biochemical pActivity 6.1
- TNNI3K (TNNI3 interacting kinase): inhibitor; biochemical pActivity 8.64; cellular pActivity 7.0
